PMC5904076 F6
Homo sapiens, Enrichr library PFOCR Pathways 2023

Study: PMC5904076
Set type: genes read from a pathway figure of a published paper
Resource: https://pfocr.wikipathways.org/

Genes (9):
- BRCA1 (BRCA1 DNA repair associated)
- BRCA2 (BRCA2 DNA repair associated)
- HSF1 (heat shock transcription factor 1)
- HSPB1 (heat shock protein family B (small) member 1)
- LIG1 (DNA ligase 1)
- LIG4 (DNA ligase 4)
- PCNA (proliferating cell nuclear antigen)
- RAD51 (RAD51 recombinase)
- XRCC4 (X-ray repair cross complementing 4)
